# activin receptor activity, type II

Organism: Homo sapiens
Source: Gene Ontology annotations
Aspect: molecular function
Evidence codes: IDA direct assay; IEA electronic annotation; TAS traceable author statement

Combining with activin to initiate a change in cell activity; upon ligand binding, binds to and catalyses the phosphorylation of a type I activin receptor.

Genes annotated directly (3):
- ACVR2A (activin A receptor type 2A): enables, IDA (directly positively regulates activin receptor activity, type I) PMID:25368322; IDA (occurs in plasma membrane; directly positively regulates activin receptor activity, type I) PMID:25368322; IEA
- ACVR2B (activin A receptor type 2B): contributes to, TAS PMID:8622651 | enables, IDA (directly positively regulates activin receptor activity, type I) PMID:8395525; IDA (directly positively regulates transforming growth factor beta receptor activity, type I) PMID:8395525; IEA
- BMPR2 (bone morphogenetic protein receptor type 2): enables, IDA (directly positively regulates activin receptor activity, type I) PMID:19366699; IDA (directly positively regulates transforming growth factor beta receptor activity, type I) PMID:19366699; TAS

Identifier: GO:0016362
Synonyms: type II activin receptor activity
Parent terms: is a activin receptor activity
